Organism: Mus musculus
Source: MSigDB 2026.2.Mm, Mammalian Phenotype Ontology

Members (16):
- 2310039L15Rik (RIKEN cDNA 2310039L15 gene)
- Gfra1 (glial cell line derived neurotrophic factor family receptor alpha 1)
- Grn (granulin)
- Id2 (inhibitor of DNA binding 2)
- Mettl3 (methyltransferase 3, N6-adenosine-methyltransferase complex catalytic subunit)
- Minar2 (membrane integral NOTCH2 associated receptor 2)
- Mir425 (microRNA 425)
- Nr4a2 (nuclear receptor subfamily 4, group A, member 2)
- Park7 (Parkinson disease (autosomal recessive, early onset) 7)
- Pgam5 (phosphoglycerate mutase family member 5)
- Pitx3 (paired-like homeodomain transcription factor 3)
- Prkn (parkin RBR E3 ubiquitin protein ligase)
- Slc6a3 (solute carrier family 6 (neurotransmitter transporter, dopamine), member 3)
- Tgfb3 (transforming growth factor, beta 3)
- Tmem175 (transmembrane protein 175)
- Vps35 (VPS35 retromer complex component)

Gene list: MP_LOSS_OF_DOPAMINERGIC_NEURONS
loss of the neurons that utilize dopamine as a neurotransmitter, commonly due to an apoptotic event
Exact source: MP:0003244
